Kidney Atrophy MP:0004970
Mus musculus, Enrichr library MGI Mammalian Phenotype Level 4 2024

Set type: genes associated with a phenotype
Resource: http://www.informatics.jax.org/

Genes (19):
- Ace (angiotensin I converting enzyme)
- Aga (aspartylglucosaminidase)
- Agt (angiotensinogen)
- Aprt (adenine phosphoribosyl transferase)
- Bmp4 (bone morphogenetic protein 4)
- Col4a3 (collagen, type IV, alpha 3)
- Dcn (decorin)
- Efemp1 (epidermal growth factor-containing fibulin-like extracellular matrix protein 1)
- Glis2 (GLIS family zinc finger 2)
- Golm1 (golgi membrane protein 1)
- Hspa4l (heat shock protein 4 like)
- Lrrk2 (leucine-rich repeat kinase 2)
- Nfat5 (nuclear factor of activated T cells 5)
- Ovol1 (ovo like zinc finger 1)
- Pdss2 (prenyl (solanesyl) diphosphate synthase, subunit 2)
- Ptgis (prostaglandin I2 (prostacyclin) synthase)
- REN
- Ret (ret proto-oncogene)
- Vamp8 (vesicle-associated membrane protein 8)
